Raccoonpox virus: curated Gene Ontology annotations
Source: UniProt-GOA
Evidence codes: ISS sequence or structural similarity

host cell cytoplasm (cellular component, GO:0030430)
- OPG106 (Probable dual specificity protein phosphatase OPG106): located in, ISS

protein serine/threonine phosphatase activity (molecular function, GO:0004722)
- OPG106: enables, ISS

protein tyrosine phosphatase activity (molecular function, GO:0004725)
- OPG106: enables, ISS

thymidine kinase activity (molecular function, GO:0004797)
- OPG101 (Thymidine kinase): enables, ISS
